eukaryotic initiation factor eIF2 binding
Macaca mulatta, Gene Ontology annotations

Binding to eukaryotic initiation factor eIF2, a protein complex involved in the initiation of ribosome-mediated translation.

Identifier: GO:0071074
Parent terms: is a translation initiation factor binding
Aspect: molecular function
Evidence codes: IBA biological aspect of ancestor; IEA electronic annotation

Genes annotated directly (4):
- EIF5 (eukaryotic translation initiation factor 5): enables, IBA
- NCK1 (NCK adaptor protein 1): enables, IEA
- PPP1R15A (protein phosphatase 1 regulatory subunit 15A): enables, IEA
- PPP1R15B (protein phosphatase 1 regulatory subunit 15B): enables, IEA
